# response to cycloheximide

Organism: Mus musculus
Source: Gene Ontology annotations
Aspect: biological process
Evidence codes: IDA direct assay; IMP mutant phenotype; ISO sequence orthology

Any process that results in a change in state or activity of a cell or an organism (in terms of movement, secretion, enzyme production, gene expression, etc.) as a result of a cycloheximide stimulus. Cycloheximide (actidione) is an antibiotic produced by some Streptomyces species which interferes with protein synthesis in eukaryotes.

Genes annotated directly (3):
- Bcl2l1 (BCL2-like 1): acts upstream of or within, IDA PMID:9176392
- Borcs7 (BLOC-1 related complex subunit 7): acts upstream of or within, IMP PMID:30067980
- Ghr (growth hormone receptor): involved in, ISO

Identifier: GO:0046898
Synonyms: response to actidione
Parent terms: is a response to alcohol; is a response to ketone; is a response to nitrogen compound
